MP:0000715 decreased thymocyte number
Mus musculus, Enrichr library MGI Mammalian Phenotype 2017

Set type: genes associated with a phenotype

Genes (101):
- Abl1 (Abl proto-oncogene 1, non-receptor tyrosine kinase)
- Ccr9 (C-C motif chemokine receptor 9)
- Atm (ataxia telangiectasia mutated)
- Bcl10 (B cell leukemia/lymphoma 10)
- Bcl2 (B cell leukemia/lymphoma 2)
- Bmi1 (Bmi1 proto-oncogene, polycomb ring finger)
- Braf (B-Raf proto-oncogene, serine/threonine kinase)
- Cacybp (calcyclin binding protein)
- Casp3 (caspase 3)
- Cd247 (CD247 antigen)
- Cd3g (CD3 antigen, gamma polypeptide)
- Cd5l (CD5 antigen-like)
- Cd8b1 (CD8 subunit beta 1)
- Cdk6 (cyclin dependent kinase 6)
- Col10a1 (collagen, type X, alpha 1)
- Coro1a (coronin, actin binding protein 1A)
- Crebbp (CREB binding protein)
- Crip3 (cysteine-rich protein 3)
- Cux1 (cut-like homeobox 1)
- Dmtf1 (cyclin D binding myb like transcription factor 1)
- Dnmt3b (DNA methyltransferase 3B)
- E2f4 (E2F transcription factor 4)
- Elk4 (ETS transcription factor ELK4)
- Ep300 (E1A binding protein p300)
- Esr1 (estrogen receptor 1 (alpha))
- Ets1 (Ets proto-oncogene 1, transcription factor)
- Fli1 (Fli1 proto-oncogene, ETS transcription factor)
- Fos (Fos proto-oncogene, AP-1 transcription factor subunit)
- Foxn1 (forkhead box N1)
- Foxp3 (forkhead box P3)
- Fyb1 (FYN binding protein 1)
- Gabpa (GA repeat binding protein, alpha)
- Gata3 (GATA binding protein 3)
- Gfi1 (growth factor independent 1 transcription repressor)
- Grap2 (GRB2-related adaptor protein 2)
- Hax1 (HCLS1 associated X-1)
- Ikzf1 (IKAROS family zinc finger 1)
- Il2rg (interleukin 2 receptor, gamma chain)
- Il6st (interleukin 6 signal transducer)
- Il7 (interleukin 7)
- Il7r (interleukin 7 receptor)
- Ing1 (inhibitor of growth family, member 1)
- Inpp5d (inositol polyphosphate-5-phosphatase D)
- Jak1 (Janus kinase 1)
- Jak3 (Janus kinase 3)
- Kifap3 (kinesin-associated protein 3)
- Kit (Kit proto-oncogene receptor tyrosine kinase)
- Kitl (kit ligand)
- Klf13 (Kruppel-like transcription factor 13)
- Kmt2e (lysine (K)-specific methyltransferase 2E)
- Lat (linker for activation of T cells)
- Lck (lck proto-oncogene, Src family tyrosine kinase)
- Lcp2 (lymphocyte cytosolic protein 2)
- Lig4 (ligase IV, DNA, ATP-dependent)
- Maml1 (mastermind like transcriptional coactivator 1)
- Mdm2 (MDM2 proto-oncogene)
- Mtor (mechanistic target of rapamycin kinase)
- Myb (Myb proto-oncogene, transcription factor)
- Ncaph2 (non-SMC condensin II complex, subunit H2)
- Nfkbia (nuclear factor of kappa light polypeptide gene enhancer in B cells inhibitor, alpha)
- Nlk (nemo like kinase)
- Notch1 (notch 1)
- Notch3 (notch 3)
- Id3 (inhibitor of DNA binding 3)
- Patz1 (POZ (BTB) and AT hook containing zinc finger 1)
- Pax1 (paired box 1)
- Pcgf2 (polycomb group ring finger 2)
- Phf20 (PHD finger protein 20)
- Pik3cg (phosphatidylinositol-4,5-bisphosphate 3-kinase catalytic subunit gamma)
- Polg (polymerase (DNA directed), gamma)
- Prkdc (protein kinase, DNA activated, catalytic polypeptide)
- Ptcra (pre T cell antigen receptor alpha)
- Ptpn2 (protein tyrosine phosphatase, non-receptor type 2)
- Ptpn6 (protein tyrosine phosphatase, non-receptor type 6)
- Ptprc (protein tyrosine phosphatase receptor type C)
- Rag2 (recombination activating gene 2)
- Rasgrp1 (RAS guanyl releasing protein 1)
- Rassf5 (Ras association (RalGDS/AF-6) domain family member 5)
- Ripk1 (receptor (TNFRSF)-interacting serine-threonine kinase 1)
- Rnf8 (ring finger protein 8)
- Runx1 (runt related transcription factor 1)
- Runx2 (runt related transcription factor 2)
- Satb1 (special AT-rich sequence binding protein 1)
- Socs1 (suppressor of cytokine signaling 1)
- Spi1 (Spi-1 proto-oncogene)
- Spns2 (SPNS lysolipid transporter 2, sphingosine-1-phosphate)
- Stat3 (signal transducer and activator of transcription 3)
- Stat5b (signal transducer and activator of transcription 5B)
- Tacc3 (transforming, acidic coiled-coil containing protein 3)
- Tcf12 (transcription factor 12)
- Tcra (T cell receptor alpha chain)
- Tcrd (T cell receptor delta chain)
- Themis (thymocyte selection associated)
- Traf2 (TNF receptor-associated factor 2)
- Traf3 (TNF receptor-associated factor 3)
- Traf3ip3 (TRAF3 interacting protein 3)
- Twsg1 (twisted gastrulation BMP signaling modulator 1)
- Vav1 (vav guanine nucleotide exchange factor 1)
- Wnt1 (WNT family member 1)
- Xrcc6 (X-ray repair cross complementing 6)
- Zeb1 (zinc finger E-box binding homeobox 1)
